Organism: Mus musculus
Source: CellMarker 2.0
Tissue: Fetal liver
Condition: normal

Marker genes (2):
- Itgb4 (integrin beta 4): experiment (PMID 32690901)
- Itga2 (integrin alpha 2): experiment (PMID 32690901)

Cell type: Artery cell, Fetal liver
Cell Ontology: CL:1001045
Papers: Comparative analysis of cell lineage differentiation during hepatogenesis in humans and mice at the single-cell transcriptome level. Cell research 2020 (PMID 32690901)
